GO term: cytokinetic process
Species: Bos taurus
Database: Gene Ontology annotations
Description: A cellular process that is involved in cytokinesis (the division of the cytoplasm of a cell and its separation into two daughter cells).
Identifier: GO:0032506
Parent terms: is a cell cycle process; part of cytokinesis
Child terms with annotated genes: assembly of actomyosin apparatus involved in cytokinesis (1); cleavage furrow formation (5); cleavage furrow ingression (1); contractile ring contraction (1); mitotic cytokinetic process (20)
Aspect: biological process
Evidence codes: IBA biological aspect of ancestor; IEA electronic annotation; ISS sequence or structural similarity

Genes annotated directly (3):
- ANXA11 (annexin A11): involved in, ISS; IBA
- MYH9 (myosin heavy chain 9): involved in, IEA
- SPAST (spastin): involved in, ISS; IEA

Further genes annotated to more specific terms (25):
- VPS4B (vacuolar protein sorting 4 homolog B)
- CNTROB (centrobin, centriole duplication and spindle assembly protein)
- LUZP1 (leucine zipper protein 1)
- CEP55 (centrosomal protein 55)
- KIF20A (kinesin family member 20A)
- MTMR3 (myotubularin related protein 3)
- CHMP3 (charged multivesicular body protein 3)
- KLHDC8B (kelch domain containing 8B)
- SPIRE2 (spire type actin nucleation factor 2)
- ALKBH4 (alkB homolog 4, lysine demethylase)
- SNX33 (sorting nexin 33)
- CHMP5 (charged multivesicular body protein 5)
- CHMP4C (charged multivesicular body protein 4C)
- RHOA (ras homolog family member A)
- CHMP4A (charged multivesicular body protein 4A)
- CHMP1B (charged multivesicular body protein 1B)
- PLK1 (polo like kinase 1)
- MITD1 (microtubule interacting and trafficking domain containing 1)
- CHMP6 (charged multivesicular body protein 6)
- AURKB (aurora kinase B)
- MTMR4 (myotubularin related protein 4)
- IST1 (IST1 factor associated with ESCRT-III)
- VPS4A (vacuolar protein sorting 4 homolog A)
- RTKN (rhotekin)
- ZFYVE19 (zinc finger FYVE-type containing 19)
